Organism: Homo sapiens
Source: Enrichr library GTEx Tissues V8 2023
Set type: genes expressed above or below average in a tissue or tissue sample
Resource: https://gtexportal.org/home/

Up-regulated or higher (100):
- TMEM278 (transmembrane protein 278)
- CNP (2',3'-cyclic nucleotide 3' phosphodiesterase)
- CNTN2 (contactin 2)
- MMD (monocyte to macrophage differentiation associated)
- ERVV-2 (endogenous retrovirus group V member 2, envelope)
- OLIG2 (oligodendrocyte transcription factor 2)
- HCN2 (hyperpolarization activated cyclic nucleotide gated potassium and sodium channel 2)
- COL9A2 (collagen type IX alpha 2 chain)
- COX6A1 (cytochrome c oxidase subunit 6A1)
- GPR26 (G protein-coupled receptor 26)
- ADORA1 (adenosine A1 receptor)
- CX3CR1 (C-X3-C motif chemokine receptor 1)
- CHRNA6 (cholinergic receptor nicotinic alpha 6 subunit)
- LUZP2 (leucine zipper protein 2)
- PLEKHB1 (pleckstrin homology domain containing B1)
- FGF1 (fibroblast growth factor 1)
- NEFL (neurofilament light chain)
- TTYH2 (tweety family member 2)
- CERCAM (cerebral endothelial cell adhesion molecule)
- QDPR (quinoid dihydropteridine reductase)
- GLRA1 (glycine receptor alpha 1)
- KLHL1 (kelch like family member 1)
- CNDP1 (carnosine dipeptidase 1)
- EML2 (EMAP like 2)
- HIPK2 (homeodomain interacting protein kinase 2)
- CLEC19A (C-type lectin domain containing 19A)
- NIPAL3 (NIPA like domain containing 3)
- ANKRD40 (ankyrin repeat domain 40)
- MAP4K4 (mitogen-activated protein kinase kinase kinase kinase 4)
- MYRF (myelin regulatory factor)
- DSCAM (DS cell adhesion molecule)
- PLP1 (proteolipid protein 1)
- AGPAT4 (1-acylglycerol-3-phosphate O-acyltransferase 4)
- GALNTL6 (polypeptide N-acetylgalactosaminyltransferase like 6)
- BHLHE41 (basic helix-loop-helix family member e41)
- OLIG1 (oligodendrocyte transcription factor 1)
- DNAJC6 (DnaJ heat shock protein family (Hsp40) member C6)
- COL20A1 (collagen type XX alpha 1 chain)
- MAG (myelin associated glycoprotein)
- PLPP4 (phospholipid phosphatase 4)
- SLC10A4 (solute carrier family 10 member 4)
- LHFPL3 (LHFPL tetraspan subfamily member 3)
- RET (ret proto-oncogene)
- DBNDD2 (dysbindin domain containing 2)
- SPOCK3 (SPARC (osteonectin), cwcv and kazal like domains proteoglycan 3)
- CHRNB3 (cholinergic receptor nicotinic beta 3 subunit)
- CSF1R (colony stimulating factor 1 receptor)
- PAQR6 (progestin and adipoQ receptor family member 6)
- SHTN1 (shootin 1)
- FOXB1 (forkhead box B1)
- NIPA1 (NIPA magnesium transporter 1)
- PCDH11Y (protocadherin 11 Y-linked)
- MTURN (maturin, neural progenitor differentiation regulator homolog)
- ASAH2 (N-acylsphingosine amidohydrolase 2)
- PKP4 (plakophilin 4)
- KCNE5 (potassium voltage-gated channel subfamily E regulatory subunit 5)
- FEZ1 (fasciculation and elongation protein zeta 1)
- ASPHD1 (aspartate beta-hydroxylase domain containing 1)
- CLEC9A (C-type lectin domain containing 9A)
- AMZ1 (archaelysin family metallopeptidase 1)
- ADARB2 (adenosine deaminase RNA specific B2 (inactive))
- PLD4 (phospholipase D family member 4)
- PAIP2B (poly(A) binding protein interacting protein 2B)
- RND2 (Rho family GTPase 2)
- DNER (delta/notch like EGF repeat containing)
- SLC6A3 (solute carrier family 6 member 3)
- MBP (myelin basic protein)
- TRIM41 (tripartite motif containing 41)
- LDLRAD4 (low density lipoprotein receptor class A domain containing 4)
- GSG1L (GSG1 like)
- DBX2 (developing brain homeobox 2)
- MOG (myelin oligodendrocyte glycoprotein)
- TP53INP2 (tumor protein p53 inducible nuclear protein 2)
- BCAS1 (brain enriched myelin associated protein 1)
- SLC18A2 (solute carrier family 18 member A2)
- LRRC55 (leucine rich repeat containing 55)
- TREM2 (triggering receptor expressed on myeloid cells 2)
- OLR1 (oxidized low density lipoprotein receptor 1)
- RPE65 (retinoid isomerohydrolase RPE65)
- AP1AR (adaptor related protein complex 1 associated regulatory protein)
- LGALS13 (galectin 13)
- SLC6A11 (solute carrier family 6 member 11)
- P2RY12 (purinergic receptor P2Y12)
- DOK6 (docking protein 6)
- TMEM255A (transmembrane protein 255A)
- SPP1 (secreted phosphoprotein 1)
- SPX (spexin hormone)
- TUB (TUB bipartite transcription factor)
- TNR (tenascin R)
- PCDH15 (protocadherin related 15)
- SLC5A11 (solute carrier family 5 member 11)
- KCNJ6 (potassium inwardly rectifying channel subfamily J member 6)
- PIRT (phosphoinositide interacting regulator of transient receptor potential channels)
- TMEM144 (transmembrane protein 144)
- NKX6-2 (NK6 homeobox 2)
- MTCL3 (MTCL family member 3)
- DYNC1LI2 (dynein cytoplasmic 1 light intermediate chain 2)
- KCNG4 (potassium voltage-gated channel modifier subfamily G member 4)
- GJC2 (gap junction protein gamma 2)
- KCNK10 (potassium two pore domain channel subfamily K member 10)

Gene set: Brain - Substantia Nigra Male 20-29
